Organism: Mus musculus
Source: miEAA, GO Annotations indirect mature

microRNAs (2):
- mmu-miR-124-3p
- mmu-miR-375-3p

microRNA set: cellular response to 2,3,7,8-tetrachlorodibenzodioxine (GO:1904613)
